sebaceous gland neoplasm
Rattus norvegicus, Rat Genome Database disease ontology annotations

New abnormal growth of tissue in the SEBACEOUS GLANDS.

Identifier: DOID:5759
Synonyms: sebaceous gland neoplasms; sebaceous neoplasm
Parent terms: is a skin benign neoplasm; is a sebaceous gland disease
Child terms with annotated genes: Muir-Torre syndrome (3)
Evidence codes: ISO sequence orthology

Genes annotated directly (2):
- Lef1 (lymphoid enhancer binding factor 1): ISO from CTD PMID:16565724
- Cdkn1a (cyclin-dependent kinase inhibitor 1A): ISO PMID:12354803

Further genes annotated to more specific terms (3):
- Fhit (fragile histidine triad diadenosine triphosphatase)
- Mlh1 (mutL homolog 1)
- Msh2 (mutS homolog 2)
